H3K36me3_Fetal Heart
Homo sapiens, Harmonizome dataset Roadmap Epigenomics Histone Modification Site Profiles

Set type: histone modification site profile
Association: gene-histone modification site profile associations by modification of histone near gene in cell or tissue
Measurement: histone DNA-binding by ChIP-seq

Genes (69):
MIRLET7A1 ZMAT2 SNORD34 HECW1 MIR4742 ISL2 TTTY10 SLFN11 MIR4721 MEOX2 PCDHGB2 MIR4701 GPR22 UTP14C SNORD51 DDX56 RPL10A PRKD3 SNORD35A SNORD119 MIR4743 IKZF3 ATP5F1E TIMM8B SNORD42A
SNORA41 SNORA55 PCDHGA9 MIR4305 SCARNA11 SDHD G0S2 MIR4458 ZFP37 SNORD31 SNORD30 FKSG29 LOC100129034 LINC00466 MIR143 SNORD138 MIRLET7F1 LAMP5 MIR1226 LOC728024 SNORD11B EMX2 MYO10 NPY SNORD83A
TMED10P1 SNORD4B MIR3941 MIR5047 SNORD33 SNORD99 ZDHHC22 KIF5A SNORD29 MIR922 HOXD13 SNORA67 SNORD97 MIR4681 GRIN2B SNORD18C MIR1262 SCARNA1 OR10AD1
